Organism: Mus musculus
Source: Gene Ontology annotations
Aspect: molecular function
Evidence codes: IBA biological aspect of ancestor; IEA electronic annotation; IMP mutant phenotype

Genes annotated directly (1):
- Camkmt: enables, IMP PMID:26247364; IEA; IBA

GO term: calmodulin-lysine N-methyltransferase activity
Catalysis of the reaction: S-adenosyl-L-methionine + calmodulin L-lysine = S-adenosyl-L-homocysteine + calmodulin N6-methyl-L-lysine.
Identifier: GO:0018025
Parent terms: is a protein-lysine N-methyltransferase activity
